microRNA set: GINS4
Species: Homo sapiens
Database: miEAA, miRTarBase mature

microRNAs (45):
hsa-miR-4693-5p hsa-miR-520d-3p hsa-miR-3125 hsa-miR-372-3p hsa-miR-526b-3p hsa-miR-6866-5p hsa-miR-1303 hsa-miR-6859-5p hsa-miR-4796-3p hsa-miR-302a-3p hsa-miR-520e-3p hsa-miR-203a-3p hsa-miR-20b-5p hsa-miR-143-5p hsa-miR-4520-2-3p hsa-miR-3605-5p hsa-miR-510-3p hsa-miR-4495 hsa-miR-26b-5p hsa-miR-3609 hsa-miR-520c-3p hsa-miR-520a-3p hsa-miR-1973 hsa-miR-106a-5p hsa-miR-20a-5p
hsa-miR-3605-3p hsa-miR-106b-5p hsa-miR-892a hsa-miR-1265 hsa-miR-520b-3p hsa-miR-93-5p hsa-miR-302b-3p hsa-miR-373-3p hsa-miR-519d-3p hsa-miR-17-5p hsa-miR-877-5p hsa-miR-4272 hsa-miR-302d-3p hsa-miR-548ah-5p hsa-miR-302e hsa-miR-203a-5p hsa-miR-4520-3p hsa-miR-3916 hsa-miR-302c-3p hsa-miR-4318
